Organism: Homo sapiens
Source: miEAA, miRPathDB GO Biological process mature

microRNAs (8):
hsa-miR-181a-5p hsa-miR-1-3p hsa-miR-16-1-3p hsa-miR-146a-5p hsa-miR-877-5p hsa-miR-625-3p hsa-miR-26a-5p hsa-miR-203a-3p

microRNA set: regulation of viral genome replication
